resistance to chemicals: decreased (benzoic acid)
Saccharomyces cerevisiae S288C, Saccharomyces Genome Database phenotype annotations

Parent terms: is a resistance to chemicals: decreased

Genes whose perturbation gives this phenotype (3):
- ATG1 (serine/threonine protein kinase ATG1): null, classical genetics PMID:15294772
- GUP1 (O-acyltransferase): null, classical genetics, minor growth defect PMID:17042752
- TPO1 (polyamine transporter TPO1): null, classical genetics, pH 4 PMID:28409382
